GO term: positive regulation of epithelial cell differentiation
Species: Bos taurus
Database: Gene Ontology annotations
Description: Any process that activates or increases the frequency, rate or extent of epithelial cell differentiation.
Identifier: GO:0030858
Synonyms: up regulation of epithelial cell differentiation; up-regulation of epithelial cell differentiation; upregulation of epithelial cell differentiation
Parent terms: is a regulation of epithelial cell differentiation; is a positive regulation of cell differentiation
Regulates: positively regulates epithelial cell differentiation
Child terms with annotated genes: positive regulation of endothelial cell differentiation (7); positive regulation of epidermal cell differentiation (20); positive regulation of hepatocyte differentiation (1); positive regulation of lung ciliated cell differentiation (1); positive regulation of lens fiber cell differentiation (1); positive regulation of neuroepithelial cell differentiation (2); positive regulation of nephron tubule epithelial cell differentiation (1)
Aspect: biological process
Evidence codes: IEA electronic annotation

Genes annotated directly (2):
- BMP4 (bone morphogenetic protein 4): involved in, IEA
- GDF2 (growth differentiation factor 2): involved in, IEA

Further genes annotated to more specific terms (29):
ACVRL1, ETV4, MESP1, FOXC1, A0AAA9TQE8, MACROH2A1, TRIM16, ALOX15B, BMP6, VEZF1, PKP1, MED1, DSP, DSG1, FGF2, SFN, CYP27B1, KRT14, KDF1, FOXJ1, NME2, BTG1, IPO7, TMEM100, PRKCH,
COPS3, NCOA3, PROM1, ZBED2
